GO term: guanosine binding
Species: Candida albicans SC5314
Database: Gene Ontology annotations
Description: Binding to guanosine.
Identifier: GO:1905108
Parent terms: is a purine ribonucleoside binding
Aspect: molecular function
Evidence codes: IEA electronic annotation

Genes annotated directly (2):
- CAALFM_CR03590CA (DNA 5'-adenosine monophosphate hydrolase): enables, IEA
- CAALFM_CR03440WA (uncharacterized protein): enables, IEA
